NDUFAB1 (Homo sapiens): relations recorded in curated interaction databases

NDUFAB1 interacts with ACAD9 (BioGRID) [PMID 32877691]; ACO2 (BioGRID) [PMID 31536960]; ACSF2 (BioGRID) [PMID 31536960]; ACTB (BioGRID) [PMID 31536960]; ACTN3 (IntAct/BioGRID) [PMID 32296183]; ADA (BioGRID) [PMID 31536960]; ADPRS (BioGRID) [PMID 31536960]; ARCN1 (BioGRID) [PMID 31536960]; ATP5F1A (BioGRID) [PMID 27499296]; ATP5F1B (IntAct) [PMID 28892042]; ATPAF2 (IntAct/BioGRID) [PMID 26186194, 28514442, 33961781]; AUH (BioGRID) [PMID 32877691]; BBC3 (IntAct/BioGRID) [PMID 32296183]; BEX5 (IntAct/BioGRID) [PMID 32296183]; C1QBP (IntAct/BioGRID) [PMID 28892042, 32877691]; CAPZB (BioGRID) [PMID 35271311]; CCDC24 (IntAct/BioGRID) [PMID 32296183]; CCDC90B (BioGRID) [PMID 32877691]; CLIC1 (BioGRID) [PMID 31536960]; CLIC4 (BioGRID) [PMID 31536960]; CLPP (BioGRID) [PMID 32628020]; CLUAP1 (BioGRID) [PMID 29615496]; CMPK1 (BioGRID) [PMID 31536960]; CNTF (IntAct/BioGRID) [PMID 32296183]; CPOX (BioGRID) [PMID 31536960].
NDUFAB1 interacts with CS (BioGRID) [PMID 32877691]; DDAH1 (BioGRID) [PMID 31536960]; DDAH2 (BioGRID) [PMID 31536960]; DDX28 (IntAct) [PMID 28892042]; DIABLO (BioGRID) [PMID 31536960]; DLAT (IntAct) [PMID 28892042]; DLD (IntAct) [PMID 28892042]; DLST (IntAct) [PMID 28892042]; DNAJC30 (BioGRID) [PMID 33961781]; EIF3B (BioGRID) [PMID 32296183]; ENO1 (BioGRID) [PMID 31536960]; ERAL1 (IntAct) [PMID 28892042]; ERBB3 (IntAct/BioGRID) [PMID 31980649]; ETFA (BioGRID) [PMID 26186194, 33961781]; ETFB (IntAct/BioGRID) [PMID 28514442, 33961781]; ETFRF1 (IntAct/BioGRID) [PMID 26186194, 27499296, 28514442, 33961781]; FASTKD2 (IntAct) [PMID 28892042]; FDX1 (BioGRID) [PMID 31536960]; FDX2 (BioGRID) [PMID 31536960]; FEM1A (IntAct/BioGRID) [PMID 32296183]; FEN1 (BioGRID) [PMID 31536960]; FHL3 (IntAct/BioGRID) [PMID 32296183]; FMC1 (BioGRID) [PMID 27499296]; FNDC3B (IntAct/BioGRID) [PMID 32296183]; GADD45GIP1 (IntAct) [PMID 28892042].
NDUFAB1 interacts with GATD3 (BioGRID) [PMID 31536960, 32877691]; GCSH (BioGRID) [PMID 31536960]; GFM1 (BioGRID) [PMID 32877691]; GLDC (IntAct/BioGRID) [PMID 26186194, 28514442, 33961781]; GLOD4 (BioGRID) [PMID 31536960]; GPI (BioGRID) [PMID 31536960]; GRHPR (BioGRID) [PMID 31536960]; GRSF1 (BioGRID) [PMID 29395067]; GSTP1 (BioGRID) [PMID 31536960]; HADHA (IntAct) [PMID 28892042]; HDHD3 (BioGRID) [PMID 31536960]; HINFP (IntAct/BioGRID) [PMID 32296183]; HINT2 (BioGRID) [PMID 31536960, 32877691]; HSPA5 (IntAct) [PMID 28892042]; HSPA9 (IntAct) [PMID 28892042]; HSPD1 (IntAct) [PMID 28892042]; IDH2 (BioGRID) [PMID 31536960]; ITFG1 (BioGRID) [PMID 25437307]; KCTD9 (IntAct/BioGRID) [PMID 32296183]; KIF23 (BioGRID) [PMID 31586073]; LACTB2 (BioGRID) [PMID 31536960]; LMO2 (IntAct/BioGRID) [PMID 32296183]; LNX1 (IntAct/BioGRID) [PMID 32296183]; LRPPRC (IntAct) [PMID 28892042]; LYRM1 (BioGRID) [PMID 27499296].
NDUFAB1 interacts with LYRM2 (IntAct/BioGRID) [PMID 26186194, 27499296, 28514442, 33961781]; LYRM4 (IntAct/BioGRID) [PMID 26186194, 27499296, 28514442, 33961781]; LYRM7 (IntAct/BioGRID) [PMID 26186194, 27499296, 28514442, 33961781]; MALSU1 (IntAct/BioGRID) [PMID 28892042, 33961781]; MAPT (IntAct) [PMID 35063084]; MBLAC1 (BioGRID) [PMID 32296183]; MCAT (IntAct) [PMID 28892042]; MCUB (BioGRID) [PMID 32877691]; MDH2 (BioGRID) [PMID 32877691]; METTL15 (BioGRID) [PMID 32877691]; METTL17 (BioGRID) [PMID 32877691]; METTL3 (IntAct/BioGRID) [PMID 29507755]; MGST3 (IntAct) [PMID 29568061]; MIEF1 (IntAct) [PMID 28892042]; MORN3 (IntAct/BioGRID) [PMID 32296183]; MRM1 (BioGRID) [PMID 29568061]; MRM3 (IntAct) [PMID 28892042]; MRPL10 (IntAct) [PMID 28892042]; MRPL11 (IntAct/BioGRID) [PMID 26344197, 28892042, 32877691]; MRPL13 (IntAct) [PMID 28892042]; MRPL14 (IntAct) [PMID 28892042]; MRPL15 (IntAct) [PMID 28892042]; MRPL16 (IntAct) [PMID 28892042]; MRPL17 (IntAct) [PMID 28892042]; MRPL18 (IntAct) [PMID 28892042].
NDUFAB1 interacts with MRPL19 (IntAct) [PMID 28892042]; MRPL2 (IntAct/BioGRID) [PMID 28892042, 33961781]; MRPL20 (IntAct) [PMID 28892042]; MRPL21 (IntAct) [PMID 28892042]; MRPL22 (IntAct) [PMID 28892042]; MRPL23 (IntAct/BioGRID) [PMID 21988832, 28892042]; MRPL24 (IntAct) [PMID 28892042]; MRPL27 (IntAct) [PMID 28892042]; MRPL28 (IntAct/BioGRID) [PMID 28892042, 33961781]; MRPL3 (IntAct) [PMID 28892042]; MRPL30 (IntAct) [PMID 28892042]; MRPL32 (IntAct) [PMID 28892042]; MRPL33 (IntAct) [PMID 28892042]; MRPL34 (IntAct) [PMID 28892042]; MRPL35 (IntAct) [PMID 28892042]; MRPL36 (IntAct) [PMID 28892042]; MRPL37 (IntAct/BioGRID) [PMID 28892042, 33961781]; MRPL38 (IntAct) [PMID 28892042]; MRPL39 (IntAct) [PMID 28892042]; MRPL4 (IntAct) [PMID 28892042]; MRPL40 (IntAct) [PMID 28892042]; MRPL41 (IntAct) [PMID 28892042]; MRPL42 (IntAct) [PMID 28892042]; MRPL43 (IntAct) [PMID 28892042]; MRPL44 (IntAct) [PMID 28892042].
NDUFAB1 interacts with MRPL45 (IntAct) [PMID 28892042]; MRPL46 (IntAct/BioGRID) [PMID 26186194, 28514442, 28892042]; MRPL47 (IntAct) [PMID 28892042]; MRPL48 (IntAct) [PMID 28892042]; MRPL49 (IntAct) [PMID 28892042]; MRPL50 (IntAct) [PMID 28892042]; MRPL51 (IntAct) [PMID 28892042]; MRPL52 (IntAct) [PMID 28892042]; MRPL53 (IntAct) [PMID 28892042]; MRPL54 (IntAct) [PMID 28892042]; MRPL55 (IntAct) [PMID 28892042]; MRPL57 (IntAct) [PMID 28892042]; MRPL58 (IntAct) [PMID 28892042]; MRPL9 (IntAct) [PMID 28892042]; MRPS18A (IntAct) [PMID 28892042]; MRPS30 (IntAct/BioGRID) [PMID 28892042, 33961781]; MTERF3 (IntAct/BioGRID) [PMID 28892042, 32877691]; MTERF4 (IntAct) [PMID 28892042]; MTG2 (IntAct) [PMID 28892042]; MTIF2 (BioGRID) [PMID 32877691]; MTIF3 (BioGRID) [PMID 32877691]; MTRES1 (BioGRID) [PMID 32877691]; MTRFR (BioGRID) [PMID 32877691]; MYC (BioGRID) [PMID 35013218]; MYCN (BioGRID) [PMID 35013218].
NDUFAB1 interacts with NDUFA1 (BioGRID) [PMID 33961781]; NDUFA11 (IntAct/BioGRID) [PMID 24344204]; NDUFA6 (IntAct) [PMID 12611891]; NDUFA7 (BioGRID) [PMID 33961781]; NDUFA9 (IntAct/BioGRID) [PMID 24344204]; NDUFAF5 (BioGRID) [PMID 27499296]; NDUFB11 (BioGRID) [PMID 33961781]; NDUFB3 (BioGRID) [PMID 33961781]; NDUFS1 (BioGRID) [PMID 35831314]; NDUFS3 (BioGRID) [PMID 27499296]; NDUFS6 (IntAct/BioGRID) [PMID 28514442, 33961781]; NDUFV3 (BioGRID) [PMID 33961781]; NENF (BioGRID) [PMID 31536960]; NFS1 (IntAct/BioGRID) [PMID 26186194, 28514442, 33961781]; NOA1 (IntAct) [PMID 28892042]; NOS2 (BioGRID) [PMID 31536960]; NOXA1 (IntAct/BioGRID) [PMID 32296183]; NRF1 (IntAct/BioGRID) [PMID 32296183]; NSUN4 (IntAct) [PMID 28892042]; NT5C3A (IntAct/BioGRID) [PMID 21988832]; NTAQ1 (IntAct/BioGRID) [PMID 32296183]; OGDH (IntAct) [PMID 28892042]; OIP5 (IntAct/BioGRID) [PMID 32296183]; OXSM (IntAct/BioGRID) [PMID 26186194, 28514442, 33961781]; PARK7 (BioGRID) [PMID 31536960].
NDUFAB1 interacts with PDHA1 (IntAct) [PMID 28892042]; PDHB (IntAct) [PMID 28892042]; PDK1 (IntAct) [PMID 28892042]; PDK2 (IntAct) [PMID 28892042]; PDK3 (IntAct) [PMID 28892042]; PDP1 (BioGRID) [PMID 31536960]; PGLS (BioGRID) [PMID 31536960]; PGM1 (BioGRID) [PMID 31536960]; PLEKHA4 (BioGRID) [PMID 31091453]; PMPCB (BioGRID) [PMID 32877691]; POLRMT (IntAct) [PMID 28892042]; POP5 (IntAct/BioGRID) [PMID 32296183]; PPP1R16A (IntAct/BioGRID) [PMID 32296183]; PRDX6 (BioGRID) [PMID 31536960]; PSMB10 (BioGRID) [PMID 35271311]; PSMC3 (IntAct/BioGRID) [PMID 32296183]; PTCD1 (IntAct) [PMID 28892042]; RBM18 (IntAct/BioGRID) [PMID 21988832]; SDHAF1 (BioGRID) [PMID 33961781]; SDHAF3 (IntAct/BioGRID) [PMID 26186194, 27499296, 28514442, 33961781]; SDHB (IntAct/BioGRID) [PMID 28514442]; SLIRP (IntAct/BioGRID) [PMID 28892042, 32296183]; SMYD3 (IntAct/BioGRID) [PMID 21988832]; SOD1 (BioGRID) [PMID 31536960]; SPATA20 (BioGRID) [PMID 27499296].
NDUFAB1 interacts with SSBP1 (BioGRID) [PMID 32877691]; SUCLG1 (BioGRID) [PMID 31536960]; TACO1 (BioGRID) [PMID 32877691]; TBRG4 (BioGRID) [PMID 32877691]; TFAM (BioGRID) [PMID 32877691]; TFB1M (IntAct) [PMID 28892042]; THAP1 (IntAct/BioGRID) [PMID 32296183]; THEM4 (BioGRID) [PMID 31536960]; TLX3 (IntAct/BioGRID) [PMID 32296183]; TOX2 (IntAct/BioGRID) [PMID 32296183]; TPI1 (BioGRID) [PMID 31536960]; TSFM (BioGRID) [PMID 32877691]; TXNL1 (BioGRID) [PMID 31536960]; UCHL1 (BioGRID) [PMID 31536960]; UQCRFS1 (BioGRID) [PMID 33961781]; VAC14 (IntAct/BioGRID) [PMID 32296183]; VWA8 (BioGRID) [PMID 32877691]; YARS2 (IntAct) [PMID 28892042]; YBX1 (IntAct) [PMID 28892042]; YWHAE (BioGRID) [PMID 31536960]; ZNF19 (IntAct/BioGRID) [PMID 32296183]; ZNF410 (IntAct/BioGRID) [PMID 32296183]; ZNF829 (IntAct/BioGRID) [PMID 32296183].
NDUFAB1 is affected by FAD (IntAct) [PMID 14681455, 16756485, 16828051, 24344204, 30030361]; FMN(3-) (IntAct) [PMID 14681455, 16756485, 16828051, 24344204, 30030361]; Fe2S2 iron-sulfur cluster (IntAct) [PMID 14681455, 16756485, 16828051, 24344204, 30030361]; Fe4S4 iron-sulfur cluster (IntAct) [PMID 14681455, 16756485, 16828051, 24344204, 30030361]; iron-sulfur cluster (IntAct) [PMID 14681455, 16756485, 16828051, 24344204, 30030361]; pyridoxal 5'-phosphate(2-) (IntAct) [PMID 14681455, 27519411, 29097656, 29219157, 34199378].
NDUFAB1 is in a complex with FDX2 (IntAct) [PMID 14681455, 27519411, 29097656, 29219157, 34199378]; FXN (IntAct) [PMID 14681455, 27519411, 29097656, 29219157, 34199378]; ISCU (IntAct) [PMID 14681455, 27519411, 29097656, 29219157, 34199378]; LYRM4 (IntAct) [PMID 14681455, 27519411, 29097656, 29219157, 34199378]; MT-ND1 (IntAct/CORUM) [PMID 12611891, 14681455, 16756485, 16828051, 24344204, 30030361]; MT-ND2 (IntAct/CORUM) [PMID 12611891, 14681455, 16756485, 16828051, 24344204, 30030361]; MT-ND3 (IntAct/CORUM) [PMID 12611891, 14681455, 16756485, 16828051, 24344204, 30030361]; MT-ND4 (IntAct/CORUM) [PMID 14681455, 15317750, 16756485, 16828051, 24344204, 30030361]; MT-ND4L (IntAct/CORUM) [PMID 12611891, 14681455, 16756485, 16828051, 24344204, 30030361]; MT-ND5 (IntAct/CORUM) [PMID 12611891, 14681455, 15317750, 16756485, 16828051, 24344204 and 1 more]; MT-ND6 (IntAct/CORUM) [PMID 12611891, 14681455, 16756485, 16828051, 24344204, 30030361]; NDUFA1 (IntAct/CORUM) [PMID 12611891, 14681455, 16756485, 16828051, 24344204, 30030361]; NDUFA10 (IntAct/CORUM) [PMID 12611891, 14681455, 16756485, 16828051, 24344204, 30030361]; NDUFA11 (IntAct/CORUM) [PMID 12611891, 14681455, 16756485, 16828051, 24344204, 30030361]; NDUFA12 (IntAct/CORUM) [PMID 12611891, 14681455, 16756485, 16828051, 24344204, 30030361]; NDUFA13 (IntAct/CORUM) [PMID 12611891, 14681455, 16756485, 16828051, 24344204, 30030361]; NDUFA2 (IntAct/CORUM) [PMID 12611891, 14681455, 16756485, 16828051, 24344204, 30030361]; NDUFA3 (IntAct/CORUM) [PMID 12611891, 14681455, 16756485, 16828051, 24344204, 30030361]; NDUFA4 (CORUM) [PMID 12611891, 15317750]; NDUFA5 (IntAct/CORUM) [PMID 12611891, 14681455, 16756485, 16828051, 24344204, 30030361]; NDUFA6 (IntAct/CORUM) [PMID 12611891, 14681455, 16756485, 16828051, 24344204, 30030361]; NDUFA7 (IntAct/CORUM) [PMID 12611891, 14681455, 16756485, 16828051, 24344204, 30030361]; NDUFA8 (IntAct/CORUM) [PMID 12611891, 14681455, 16756485, 16828051, 24344204, 30030361]; NDUFA9 (IntAct/CORUM) [PMID 12611891, 14681455, 16756485, 16828051, 24344204, 30030361]; NDUFB1 (IntAct/CORUM) [PMID 12611891, 14681455, 15317750, 16756485, 16828051, 24344204 and 1 more].
NDUFAB1 is in a complex with NDUFB10 (IntAct/CORUM) [PMID 12611891, 14681455, 15317750, 16756485, 16828051, 24344204 and 1 more]; NDUFB11 (IntAct/CORUM) [PMID 12611891, 14681455, 15317750, 16756485, 16828051, 24344204 and 1 more]; NDUFB2 (IntAct/CORUM) [PMID 12611891, 14681455, 15317750, 16756485, 16828051, 24344204 and 1 more]; NDUFB3 (IntAct/CORUM) [PMID 12611891, 14681455, 15317750, 16756485, 16828051, 24344204 and 1 more]; NDUFB4 (IntAct/CORUM) [PMID 12611891, 14681455, 15317750, 16756485, 16828051, 24344204 and 1 more]; NDUFB5 (IntAct/CORUM) [PMID 12611891, 14681455, 15317750, 16756485, 16828051, 24344204 and 1 more]; NDUFB6 (IntAct/CORUM) [PMID 12611891, 14681455, 15317750, 16756485, 16828051, 24344204 and 1 more]; NDUFB7 (IntAct/CORUM) [PMID 12611891, 14681455, 15317750, 16756485, 16828051, 24344204 and 1 more]; NDUFB8 (IntAct/CORUM) [PMID 12611891, 14681455, 15317750, 16756485, 16828051, 24344204 and 1 more]; NDUFB9 (IntAct/CORUM) [PMID 12611891, 14681455, 15317750, 16756485, 16828051, 24344204 and 1 more]; NDUFC1 (IntAct/CORUM) [PMID 12611891, 14681455, 16756485, 16828051, 24344204, 30030361]; NDUFC2 (IntAct/CORUM) [PMID 12611891, 14681455, 15317750, 16756485, 16828051, 24344204 and 1 more]; NDUFS1 (IntAct/CORUM) [PMID 12611891, 14681455, 16756485, 16828051, 24344204, 30030361]; NDUFS2 (IntAct/CORUM) [PMID 12611891, 14681455, 16756485, 16828051, 24344204, 30030361]; NDUFS3 (IntAct/CORUM) [PMID 12611891, 14681455, 16756485, 16828051, 24344204, 30030361]; NDUFS4 (IntAct/CORUM) [PMID 12611891, 14681455, 16756485, 16828051, 24344204, 30030361]; NDUFS5 (IntAct/CORUM) [PMID 12611891, 14681455, 16756485, 16828051, 24344204, 30030361]; NDUFS6 (IntAct/CORUM) [PMID 12611891, 14681455, 16756485, 16828051, 24344204, 30030361]; NDUFS7 (IntAct/CORUM) [PMID 12611891, 14681455, 16756485, 16828051, 24344204, 30030361]; NDUFS8 (IntAct/CORUM) [PMID 12611891, 14681455, 16756485, 16828051, 24344204, 30030361]; NDUFV1 (IntAct/CORUM) [PMID 12611891, 14681455, 16756485, 16828051, 24344204, 30030361]; NDUFV2 (IntAct/CORUM) [PMID 12611891, 14681455, 16756485, 16828051, 24344204, 30030361]; NDUFV3 (IntAct/CORUM) [PMID 12611891, 14681455, 16756485, 16828051, 24344204, 30030361]; NFS1 (IntAct) [PMID 14681455, 27519411, 29097656, 29219157, 34199378].